Gene list: wakefulness
Species: Homo sapiens
Database: Harmonizome dataset GeneRIF Biological Term Annotations
Set type: biological term
Association: gene-biological term associations from literature-supported statements describing functions of genes
Measurement: association by literature curation

Genes (11):
- HCRT (hypocretin neuropeptide precursor)
- MTNR1B (melatonin receptor 1B)
- IL7 (interleukin 7)
- DRD3 (dopamine receptor D3)
- COMT (catechol-O-methyltransferase)
- APP (amyloid beta precursor protein)
- ADORA2A (adenosine A2a receptor)
- PER3 (period circadian regulator 3)
- PSEN1 (presenilin 1)
- MTNR1A (melatonin receptor 1A)
- CLOCK (clock circadian regulator)
